Microduplication Xp11.22p11.23 syndrome
Homo sapiens, Orphanet rare diseases and associated genes

Familial and de novo recurrent Xp11.22-p11.23 microduplication has been recently identified in males and females.

Identifier: ORPHA:217377
Parent terms: is a Partial duplication of the short arm of chromosome X syndrome; is a Multiple congenital anomalies/dysmorphic syndrome-intellectual disability; is a Chromosomal anomaly with epilepsy as a major feature; is a Genetic multiple congenital anomalies/dysmorphic syndrome-intellectual disability

Associated genes (1):
- IQSEC2 (IQ motif and Sec7 domain ArfGEF 2): role in the phenotype, PMID:26059843
